PD228436
Homo sapiens, Probes & Drugs

Targets (9):
- CASP3 (caspase 3): biochemical pActivity 4.55
- FBXO3 (F-box protein 3): biochemical pActivity 4.9
- GAA (alpha glucosidase): biochemical pActivity 4.55
- KDM4E (lysine demethylase 4E): biochemical pActivity 4.4
- NPC1 (NPC intracellular cholesterol transporter 1): biochemical pActivity 5.95
- RAB9A (RAB9A, member RAS oncogene family): biochemical pActivity 5.65
- RORC (RAR related orphan receptor C): biochemical pActivity 5.38
- SENP7 (SUMO specific peptidase 7): biochemical pActivity 5.01
- SMN1 (survival of motor neuron 1, telomeric): biochemical pActivity 4.85
